nucleotide-sugar metabolic process (GO:0009225)
Homo sapiens, miEAA, GO Annotations indirect mature

microRNAs (6):
- hsa-miR-4635
- hsa-miR-4753-3p
- hsa-miR-548c-3p
- hsa-miR-5571-5p
- hsa-miR-676-5p
- hsa-miR-6809-3p
